ZNF200 (Homo sapiens): relations recorded in curated interaction databases

ZNF200 interacts with ANXA13 (BioGRID) [PMID 33961781]; CCL1 (IntAct) [PMID 33179750]; ELAVL1 (BioGRID) [PMID 19322201]; ERH (BioGRID) [PMID 33961781]; FHL2 (IntAct/BioGRID) [PMID 32296183]; GABPA (BioGRID) [PMID 33961781]; KIF23 (BioGRID) [PMID 31586073]; MDM2 (BioGRID) [PMID 33961781]; MYC (BIND) [PMID 12808131]; PPARGC1B (IntAct/BioGRID) [PMID 20211142]; SKIL (IntAct/BioGRID) [PMID 21988832]; TASOR2 (IntAct/BioGRID) [PMID 26186194, 28514442, 33961781]; VHL (BioGRID) [PMID 35205757]; VIRMA (BioGRID) [PMID 29507755].